Childhood Glioblastoma
Homo sapiens, DisGeNET, all sources

UMLS: C0280474
Class: Neoplastic Process

Score 0.1 to 0.3 (112):
ACTB, PARP1, AKT1, ALK, ATM, CCND1, BCL2, BRAF, TSPO, CASP3, CASP8, CAV1, CD44, CDK4, CDKN1A, CDKN1B, CDKN2A, CHI3L1, COL11A2, CRK, MAPK14, CTNNB1, E2F1, EGF, EGFR,
EPHB2, ERBB2, EZH2, FGF2, FOXM1, MTOR, GABPA, GFAP, GJA1, GLI1, HGF, HIF1A, TNC, IDH1, IDH2, IFNB1, IFNG, IGFBP2, IL1B, IL6, CXCL8, IL13, IL13RA2, KDR, LGALS1,
MCL1, MDM2, MDM4, MET, MGMT, MMP2, MMP9, MMP14, ABCC1, MSI1, NFE2L2, PDGFRA, PDGFRB, ABCB1, PIK3CA, PIK3CB, PIK3CD, PIK3CG, PLAU, MAPK1, MAPK3, MAPK8, PTEN, PTGS2, PTN,
RAC1, ROS1, CCL2, CXCL12, SOX2, SPP1, STAT3, TERT, TGFB1, TGFB2, TNF, TP53, VEGFA, VIM, WNT5A, CXCR4, AIMP2, TNFSF10, PROM1, MBD2, GRAP2, OLIG2, CIB1, AHSA1, NES,
TBC1D9, RNF19A, POLDIP2, CD274, SLC12A9, COL18A1, MIR137, MIR145, MIR21, MIR221, LOC110806263, H3P10

Score below 0.1, mostly text-mined (2415):
BAX, BMI1, CD34, CTSB, FOXO3, MSH6, HSPA4, IGF1, MSH3, NOTCH1, PKM, ZEB1, GDF15, HDAC6, MIR222, APEX1, APOE, CSF2, CCN2, CXADR, FGFR1, FN1, IL1A, MLH1, MYC,
MYCN, PPARA, STAT1, STAT5B, AURKA, THBS1, TNFRSF10B, ABCG2, YAP1, PRMT5, ATF5, PDCD4, SETD2, MIR34A, HOTAIR, ADM, AHR, ARR3, AXL, CASR, CD47, F3, PTK2B, GSK3B, H3-3A,
H3-3B, HSPA5, HSP90AA1, KIT, MT-CO2, PAX6, PLK1, PRKAR1A, SLC2A1, SMN1, SMN2, SPG7, TGFA, TLR4, NRP1, HDAC9, NR1I3, TRIM13, SIRT1, GLS2, AZIN2, GADL1, MIR10B, MIR203A, CXADRP1,
AKT2, ANGPT1, ANXA2, FAS, FASLG, AQP4, CA9, CCK, CDK1, CDC42, CTSL, EDN1, EPHA2, FOXO1, FLT1, GDNF, H2AX, HSPB1, IFNA1, IFNA13, IGF1R, IL4, ILK, ITGA5, LIG4,
MKI67, NF1, PCNA, PDCD1, POU5F1, PPARG, PRKCA, PRNP, PTPN11, RAD51, TTK, TXN, VDAC1, WEE1, HMGA2, BECN1, NR1I2, SPHK1, LILRB1, SMUG1, ACKR3, MIB1, MALAT1, MIR139, MIR210,
MIR29A, POU5F1P3, POU5F1P4, MTCO2P12, ALDH1A3, ANGPT2, XIAP, APRT, CASP9, CCR5, KLF6, CSPG4, EDNRA, EGR1, GLS, GSN, HMGB1, HMOX1, HSF1, HSPA1A, HSPA1B, HSPB2, HTC2, ICAM1, IDUA,
CCN1, IL2, IDO1, ITGAV, L1CAM, MFAP1, MIF, NF2, NOTCH2, NT5E, NTSR1, PAEP, SERPINE1, PRKN, PLG, POLD1, RPS27, RRM2, CCL5, STAT5A, TACR1, TIMP2, TP53BP1, TFPI2, HSPB3,
KLF4, BAG3, LRIG2, TACC3, NUDT21, KDM1A, LRIG1, BBC3, TMED7, TNFRSF12A, NANOG, BCL2L12, WNT3A, MPEG1, TICAM2, MIR182, MIR326, MIR146B, TMED7-TICAM2, ADARB1, ADRA1A, ADRA2B, JAG1, ALB, ASAH1,
ATRX, ADGRB1, BDNF, BRCA1, BRS3, BSG, CALR, CD151, CDK6, CDKN2B, CEBPB, CHEK1, CLIC1, CREB1, CRYAB, CTSK, DNMT1, DRD2, DUSP1, ELAVL2, ELK1, EPHA3, EPO, ERCC1, ESR2,
FGFR3, FOLH1, GPR42, GRIA1, HMGA1, IFI27, IGFBP3, JAK2, KRAS, LEP, SMAD2, MAOB, MRC1, MXI1, NCAM1, NUCLEOLIN, NOS2, NUP98, OSM, PDGFB, PFKFB3, PGR, PRKAA1, PRKAA2, PRKAB1,
MAP2K7, PSMD9, PTK2, PTPRZ1, RBL2, RELA, ROCK1, SLC16A1, SNAI1, SOAT1, SOX9, SSTR4, STAT6, TAC1, TAFAZZIN, TFRC, TIMP1, TOP1, TOP2A, TP73, SLC7A5, USP9X, LGR5, ABCC3, RIPK1,
ARHGEF7, SQSTM1, SOCS3, SLC16A4, SLC16A3, LPAR2, ATG5, USP15, TUBB3, NDRG1, ZNRD2, CXCR6, DCTN6, STAG2, RALBP1, DSTN, FSTL1, WIF1, KLRK1, NT5C2, KCNH4, HPGDS, ADGRE2, NOX4, RMDN3,
TNFRSF19, SPHK2, NDRG2, WNK1, TRPM8, LIN28A, TET1, CD276, MTDH, PRRT2, KCNH8, MIR134, MIR141, MIR143, MIR144, MIR148A, MIR155, MIR195, MIR7-1, MIR7-2, MIR7-3, MIR338, MIR340, MIR485, MNX1-AS1,
MAGED4, KLRC4-KLRK1, H3P23, SERPINA3, ANG, APAF1, BIRC3, APP, ARRB1, ASCL1, BCAT1, BMP4, BMP7, KLF9, BTK, BUB1, DDR1, CALCR, CALM1, CALM2, CALM3, CAPG, CCND3, CD9, ADGRE5,
CDH11, CMA1, CNR1, COX8A, CSF1R, DGKA, DECR1, DMBT1, EMX2, ENG, EPAS1, ERBB3, ERBB4, ESRRB, F2R, EFEMP1, FDPS, FLT3LG, FOS, FOSB, FUS, GAPDH, GHRH, GLB1, GLI2,
GLUL, GRIA2, GSTP1, HLA-G, HOXA9, IKBKB, IL17A, CXCL10, INPPL1, IRS1, JUN, KPNA2, LGALS3, LIMK1, SMAD3, MDK, MMP3, MSH2, MTAP, NEDD9, NEFL, NFKB1, NFKBIA, NPM1, NTRK1,
NTS, SLC67A1, P4HB, PAK1, PDK1, PECAM1, PIM1, PIK3R1, PIN1, PLAUR, PML, PMS2, POLE, PTPA, PRKCB, PRKCI, PROX1, PTBP1, PVR, RAF1, REST, RNASE3, S100B, SATB1, SH3GL2,
SKP2, SLC12A2, SLC22A3, SNAI2, SMARCB1, SOD2, SOS1, SPARC, SRC, STC1, SYT1, ADAM17, TEAD1, TEP1, TGM2, TNFAIP3, TRAF2, TRPM2, TWIST1, UQCRFS1, USP1, VCAM1, VEGFC, WT1, XIST,
XRCC3, LZTR1, RECK, EIF3B, KAT2B, APLN, NTN1, WTAP, IKBKE, HDAC4, AKT3, BCL2L11, ABCB6, NAMPT, TRIM3, PDPN, KHDRBS1, PDCD10, KDM6B, DICER1, SIRT3, HEY1, CDK20, CORO1C, SLC7A11,
WWTR1, LAT, DKK3, MCAT, SGSM3, MCTS1, EEF2K, NOP53, IL22, ANGPTL4, PHF20, TRPV2, MPC1, RTEL1, DLL4, TRPM7, ALKBH5, FBXW7, AJAP1, METTL3, GOPC, SEMA6A, NTN4, GAS5, GOLPH3,
GORASP1, FTO, SLC52A2, MUL1, MAGED4B, TRIM8, SESN2, TCHP, BEX2, ORAI1, ATP23, LRIG3, PWAR1, CBLL2, CAVIN1, SLC9A9, LINC01194, MIR125A, MIR126, MIR142, MIR149, MIR154, MIR18A, MIR181C, MIR183,
MIR197, MIR205, MIR219A1, MIR223, MIR224, MIR296, MIR29B1, MIR31, XRCC6P5, MIR330, MIR451A, MIR454, LINC01672, COMMD3-BMI1, A1BG, ABCA1, ABL1, ACTG1, ACTG2, ACTN4, ADAM10, ADARB2, ADCYAP1R1, AEBP1, APLNR,
AIF1, ALCAM, ALDH3A1, ALOX5, AMFR, ANXA5, ANXA7, APC, AREG, RND3, STS, ATP7B, ATR, BCL2L2, BCL6, BMP2, BUB1B, VPS51, CAPN2, CAST, CASP7, CAT, KRIT1, CCNB1, CCNE1,
ENTPD1, CD40, CD68, CD70, SEPTIN7, CDC20, CDH2, CDK2, CDKN3, CHD4, CKB, CLN3, CCR3, COL3A1, CPOX, CSF3, CTAG1B, CYP19A1, CYP27B1, DAXX, DBI, DCN, DCT, DCX, GADD45A,
DES, DHCR24, NQO1, DLD, DNMT3A, DOCK1, DPYSL2, DRD5, DSC3, DTX1, DUSP2, DYRK1A, E2F3, E2F5, ECT2, S1PR1, EDNRB, EFNB3, EIF4EBP1, EIF5A, ELF4, MARK2, EMP1, EMP2, EMP3,
EPHA1, EPHA4, ERN1, ESR1, ETS2, FAAH, FABP7, FAP, FAT1, FCGR2B, FGF13, FKBP4, FKBP5, FOXG1, FRZB, G6PC1, SLC37A4, GAB1, GAS1, GATA3, GATA4, GBP1, GLI3, GMFB, GNRHR,
GPI, GRN, GRP, GRPR, GSR, GSTT1, GTF2H1, HDAC1, HELLS, HK2, HMMR, HNRNPA2B1, HOXA@, HOXA10, HOXB2, HOXB7, HOXB8, HOXC6, HP, HPR, PRMT1, HTR7, ID1, IGF2, IGFBP7,
IL2RA, IL4R, CXCR1, CXCR2, IL10, ING1, ITGA6, ITGA7, ITGB4, JUNB, JUND, KCNH2, KPNB1, LAMC2, LCN2, LDLR, LEPR, LIF, LYN, MARCKS, MC4R, CD46, MEFV, MMP1, MPL,
MSN, MST1, NUDT1, MTTP, NAP1L1, NBN, NEDD8, NELL1, NEO1, NFATC2, NOS1, NRAS, PRDX1, ENPP1, PGF, PKD1, PPIA, PRKD1, PRKDC, MAPK9, MAP2K1, MAP2K6, KLK6, PTPN12, RAP1B,
PLAAT4, RB1, KDM5A, RECQL, RET, TRIM27, RFX1, BRD2, SNORD15A, ROBO1, RPS15A, RSU1, S100A1, S100A9, S100A10, S100A11, SAA1, CCL3, CCL8, CCL11, SELP, SFRP4, SGK1, SHC1, SIAH1,
SLC2A3, SLC3A2, SNCA, FSCN1, SOD1, SOX3, SOX4, SPAST, SPINT1, SREBF1, ST13, STIM1, SULT1A1, TEK, TERF1, TFAM, TGFBI, TGFBR2, THY1, TM7SF2, TNFRSF1A, TRAF6, SUMO1, UCN, UGCG,
EZR, TRPV1, VTN, WIPF1, XPO1, XRCC1, YY1, SEMA3B, TFEB, TUSC3, USP5, KMT2D, YEATS4, MIA, AXIN1, AXIN2, FZD6, FZD7, RAD54L, PIK3R3, PSMG1, SOCS1, PEA15, TRADD, MBTPS1,
TNFRSF6B, TNFRSF11A, TNFRSF10C, TRIM24, IL18R1, CFLAR, OSMR, ARHGEF2, LGI1, AURKB, NOLC1, MSC, AIMP1, ADGRG1, ASIC3, CD163, NHERF1, COX5A, GGPS1, FHL5, ROCK2, NAPSA, CXCL14, KMT2B, MVP,
DPP3, OPTN, G3BP1, EBI3, CCNO, TUBA1B, VAV3, MERTK, VAT1, SEMA3C, AGR2, MRPL28, POSTN, IGF2BP2, SPINT2, EBP, NEU3, PPP1R13L, HPSE, MALT1, SUB1, STIP1, METAP2, SLC27A3, RIPK3,
TENT4A, ADAMTS5, PTPRT, PTP4A3, FAM107A, CHEK2, ACOT7, TUSC2, OIP5, RAB3GAP1, SNW1, MPRIP, PLEKHM2, PHLPP1, BRD4, CBX7, MACF1, CLEC5A, BACE1, SSBP2, NUP62, ARHGEF26, CHTOP, TES, POLL,
NOB1, NXT1, PYCARD, RMC1, SMARCAL1, ASCC1, EXOSC3, GAL, RMDN1, ING4, DCTN4, LEF1, POLK, RNF138, DCDC2, GDE1, SRRT, WWOX, INPP5K, SHC3, TLR9, ERRFI1, XAF1, TET2, ELOVL2,
CEP55, NEIL3, MEG3, POMGNT1, CHD7, SYBU, NLRP2, VPS11, PBK, LINC00470, SLC2A4RG, PDXP, TIGAR, PREX1, ARHGAP21, NGB, LRRC4, HHIP, CPEB1, NDRG4, CAMKMT, SPHKAP, PPP1R2C, ARHGAP24, IMMP2L,
RNF135, SNORD35B, RIOX2, SNORD14B, SNORD14C, SNORD14D, SNORD14E, DNER, AGAP2, PRAP1, SPPL3, CD109, CCDC26, GSC, PDIK1L, RMDN2, TET3, HOXA11-AS, CTAG1A, SHPRH, ASPM, ACTBL2, MACC1, MIRLET7B, MIR106A,
MIR10A, MIR127, MIR132, MIR146A, MIR152, MIR17, MIR186, MIR190A, MIR20A, MIR204, MIR23A, MIR27A, MIR299, MIR29B2, MIR29C, MIR30A, MIR30B, MIR34C, MIR96, MIR99A, MIR17HG, PIM3, POTEKP, MIR135B, MIR331,
MIR339, MIR370, MIR196B, MIR378A, MIR425, MIR20B, MIR181D, MIR503, MIR486-1, POTEM, UCA1, MIR622, MIR663A, MIR744, MIR873, LOXL1-AS1, MIR3189, BCL2L2-PABPN1, MNS16A, H3P9, H3P40, AAVS1, ABO, ACACA, ACACB,
ACAT1, ASIC1, ACP1, ACP3, ACTC1, ADA, ADCYAP1, ADD3, AGRP, AGT, AGXT, AHSG, ALDH1A1, AKR1B1, AMH, ANCR, APLP2, APOA1, AQP8, AQP9, AR, ARF1, ARF4, ARG1, ARG2,
RHOC, ARHGAP1, BMAL1, ART1, ASL, ASS1, ATF1, ATP1A1, ATP1A3, ATP1B2, ATP2A2, ATP5F1A, ALDH7A1, ATP5F1B, ATP7A, BACH1, BAD, ADGRB3, BAK1, BCAT2, BCHE, BCL2A1, BCL2L1, BCL3, BCR,
BDKRB1, BMP1, BMPR1B, BMX, BNIP3L, DST, BRCA2, BTC, BTG1, SERPING1, C4BPA, ZNHIT2, CA12, CAD, CAMK2B, CAPN1, CASP1, CASP2, CAV2, RUNX2, RUNX1, RUNX3, CBL, SERPINH1, CBS,
CCNA2, CCND2, CCNG2, CCT6A, CD1C, CD3D, CD14, CD19, CD22, CD28, CD86, CD33, CD38, CD58, CD63, CD69, CDC25A, CDH1, CDH5, CDH13, CDK3, CDK5, CDK7, CDK9, CDO1,
CDS1, CDSN, CDX2, CEACAM5, CEBPD, CFTR, CEACAM3, CEACAM7, CHRM3, CLCN3, CLU, CLK2, TPP1, CLTC, CCR1, CCR6, CNP, CNTF, COL4A1, COX5B, COX7A2, CP, CLDN4, CPT1A, CRH,
CRMP1, CRP, CRYZ, CSE1L, CSNK1E, CSNK2A1, CSNK2A2, CST3, CTAA1, CTBP1, CTH, CTLA4, CTNNA1, CTNND1, CTSD, CTSG, CTSS, CUX1, CX3CR1, CYB561, CYBB, CYC1, CYP2B6, CYP2E1, CYP4B1,
CYP17A1, CYP27A1, DAB1, DAPK1, DBH, DBT, ACE, DDIT3, DDX6, DHPS, DIAPH1, DIO1, DIO2, DLG3, DLX2, SARDH, DNM2, DPP4, SLC26A3, RCAN1, HBEGF, DUSP6, DVL3, E2F2, E2F6,
ECE1, TYMP, ECHS1, EDN3, EEF1B2P2, EIF4E, EIF4G2, SERPINB1, ELK4, ELN, ENDOG, ENPEP, EP300, EPS8, ERCC2, EREG, ERG, ESD, ETS1, ETV2, ETV4, F2, F2RL1, F9, F10,
FABP4, FABP5, FANCA, FBP1, FCGR2A, FDXR, FECH, FEN1, FGF9, FGFR4, FHIT, FHL1, FHL2, VEGFD, FOXD1, FOXC2, FLNB, FLT4, FMOD, FPR1, FTH1, FTL, GAST, FUT4, FYN,
FZD2, XRCC6, GABPB1, GABRA1, GATA6, GCH1, GDF2, GHRHR, GJA3, GCLC, GCLM, GLUD1, GLUD2, GML, GNRH1, GOLGA4, GPD1, GPM6B, CCR10, CXCR3, GPR26, GRK5, MKNK2, GRIA4, GRM2,
CFH, HGFAC, NRG1, HLA-C, MNX1, HLA-DRA, HLA-E, HMGB2, HMGB3, HMOX2, NR4A1, FOXA1, HNRNPC, HNRNPL, HNRNPU, HOXA11, HOXA13, HOXB@, HOXB1, HOXB3, HOXB4, HOXB5, HOXB6, HOXB9, HOXC9,
HOXC10, HOXD10, HPCAL1, HPGD, HRAS, HRG, PRMT2, HES1, HSPA8, HSPG2, NDST1, IARS1, ID2, ID4, IGFBP4, IGFBP6, RBPJ, IGSF1, IL1RN, IL11, IL15, IMPDH2, INPP5B, INSM1, INSR,
EIF3E, IRF1, IRF3, IRF5, ISG20, ITGA2, ITGA2B, ITGA4, ITGA9, ITGAE, ITGAM, ITGB5, ITGB8, ITIH4, JAG2, ANOS1, KCNH1, KCNJ3, KIF5B, KIF5C, KLRC3, KIF11, LAG3, LAMA2, LAMA5,
STMN1, LASP1, LCN1, LCP2, LDHA, LGALS8, LMNA, LNPEP, LOX, LRP1, LRP6, LSS, TACSTD2, MXD1, SMAD1, SMAD4, SMAD7, MAGEA1, MAOA, MAP1B, MAP2, MATK, MAZ, MBP, MAP3K1,
MGAT1, MGAT5, MGP, CD99, CXCL9, MIP, MAP3K11, KMT2A, AFDN, MME, MMP12, MMP15, MMP16, MMP19, CD200, MPP1, MPST, MSMB, MST1R, MSX1, RNR2, MTRR, MUC4, MYB, MYBL2,
MYBPH, MYH2, MYO1C, MYT1, NAB2, NCK1, NDN, NEK2, NELL2, NEU1, NFATC1, NFIA, NFIB, NGF, NINJ1, NME2, NME3, NNMT, NOP2, NOS3, NOTCH3, CCN3, NOVA1, PNP, NPPA,
YBX1, ROR2, NUCB2, OCA2, OCRL, OPCML, OPRL1, OPRM1, OXTR, P2RX7, PCSK6, PAFAH1B1, PAM, REG3A, PAX5, PAX7, PCBP2, PCDH8, CDK18, PDE1C, PDE4A, PDE4D, PDK3, PDK4, SERPINF1,
PFKFB2, PFKFB4, PFKM, PFN1, PGK1, SERPINB6, SERPINE2, SERPINI1, PIK3C3, PIK3R2, PIP4K2A, PITX1, PKD2, PLA2G4A, PLD2, PLEC, PLEK, PLOD2, PLP2, PLXNA2, PNOC, POU1F1, POU2F1, PPID, PPP1CA,
PPP1R1A, PPP2R5E, PPT1, PRELP, SRGN, PRKCE, MAPK11, MAP2K3, EIF2AK2, PRL, PRODH, LGMN, RELN, PSD, PSG2, PSMB4, PSMB9, PSMC6, PSMD12, TAS2R38, PTCH1, PTGDS, PTGFRN, PTGS1, PTHLH,
PTPN1, PTPN2, PTPN3, PTPN6, PTPN14, PTPRF, PTPRZ2, NECTIN1, PXN, RAC2, RAC3, RAD51B, RAN, RANBP2, RAP1A, RARA, RARG, RARRES2, RASA1, RASGRF1, RBBP4, RDX, REN, UPF1, DPF2,
REV3L, RFC4, RPL5, RPL17, RPL36A, RPS3, RPS6, RPS6KA3, RPS6KB1, RPS15, RRAD, RTKN, SORT1, S100A4, S100A8, TSPAN31, SAT1, SCNN1A, SCO1, SRL, CCL4, CCL18, CCL20, CXCL6, CXCL11,
SDCBP, SETMAR, SFRP1, SRSF3, SCG5, SGTA, ITSN1, SH3GL3, ST6GAL1, ST8SIA1, SIX3, SKI, SLAMF1, SLC1A1, SLC1A3, SLC1A5, SLC3A1, SLC4A1, SLC5A2, SLC5A5, SLC6A8, SLC8A2, SLC7A4, SLC9A1, SLC12A3,
SLC12A4, SLC18A1, SLC20A1, SLN, SMARCA1, SMARCA2, SMARCA4, SMO, SNAPC2, SNRPB, SNRPN, SOX1, SOX5, SOX11, SP1, SP100, SPAG4, SRPK1, SST, ST2, STAT2, STK11, ABCC8, SYP, TAT,
TBX2, TCF4, HNF1A, TCP1, TRBV20OR9-2, CRIPTO, CRIPTO3, TDO2, PRDX2, TERF2, TF, NR2F2, TIMP3, TIMP4, TLE1, TLR1, NR2E1, TSPAN8, TMPO, TMSB4X, CLDN5, TPI1, TPM3, TPR, CRISP2,
HSP90B1, TRAF1, TRH, CCT3, TRIP6, TRP-AGG2-6, TRPC6, TSC1, TSC2, TUB, TNFSF4, TYK2, TYMS, TYROBP, UNG, USP4, USF1, UTRN, KDM6A, VCL, VCP, VDR, VEGFB, VGF, VIPR1,
VWF, WNT2, WNT7B, WNT10B, YWHAG, YWHAZ, ZFP36, CNBP, ZBTB35, ZNF217, DAP3, BTG2, USP7, ST8SIA4, DEK, CCDC6, ADAM12, FOSL1, AKAP1, DPF1, TAM, BAS, SMC1A, H4C9, CDC7,
FZD4, H4C1, H4C4, H4C6, H4C12, H4C11, H4C3, H4C8, H4C2, H4C5, H4C13, H4C14, MAD1L1, SPARCL1, NR0B2, CUL1, FOXN1, CDC42BPA, GPR65, PARG, ITGA10, DGKZ, API5, BHLHE40, CDC14B,
DEGS1, DENR, PLPP1, PLPP3, STC2, DCHS1, NUMB, TNKS, IRS2, EIF3A, VAMP8, ADAM19, RNMT, TNFSF14, TNFSF13, TNFSF12, ADAM23, CD164, RIPK2, CDKL1, IQGAP1, NRP2, CCN4, HDAC3, ALKBH1,
ASAP2, SYNJ1, IER3, SYNJ2, KYNU, BTRC, USP13, TRPA1, CH25H, PKD2L1, CCRL2, UBA3, SPAG9, SLC7A7, SYT7, DIRAS3, PKMYT1, SART1, FCGR2C, NMI, INA, PDLIM1, AIFM1, CBFA2T2, NEURL1,
EXO1, DGKI, BUB3, HACD1, DLGAP1, STK17A, PIWIL1, GPR37L1, GPR55, SOCS6, NREP, TGM5, SLIT2, ADIPOQ, SLC22A8, RECQL4, FADS2, NCR2, NCR1, QKI, AIM2, MAP4K4, EIF2AK3, EIF4E2, ADAMTS4,
TBPL1, TMEM59, POLR1C, TP53I3, BCAR1, NCOR2, MICAL2, EIF5B, PHF14, ESPL1, SEMA3E, DOCK4, PCLAF, PIEZO1, MTSS1, RB1CC1, SPATA2, ARHGEF11, TRIM14, MELK, ZEB2, GAB2, CEP350, UBAP2L, ARNT2,
KIF14, USP3, NR1D2, HNRNPDL, PTBP3, SCO2, HDAC5, PDCD6, FRAT1, CHAF1A, PARP3, ABCC5, DNM1L, PPIF, ARL4C, PDIA6, TRAP1, CEBPZ, TRIM28, ATP6AP2, TENM1, RNF41, CALCRL, MPZL2, MSLN,
SPRY1, RAMP3, PAK4, DLEU1, SEMA3A, IRF9, TUBB4A, DLC1, MYL9, RACK1, PIAS3, TUBGCP3, RBM14, C1D, MCRS1, HAX1, FST, ZBTB18, EIF3M, HOXB13, CAP1, CREB3, SEMA6B, KAT5, HYOU1,
ATG7, RNASEH2A, ANP32B, PROCR, ARFGEF2, ARFGEF1, CCT7, CCT2, SORBS1, PDLIM5, TXNIP, RASL10A, CELF2, CTCF, CD226, TNFSF13B, NFAT5, TCFL5, PLK4, MAP3K2, CHL1, ZMYND11, GJB6, TUBGCP2, CYP46A1,
FGL2, SMR3B, MRPS30, PPARGC1A, BRD8, PAPOLA, RAB40B, COPS6, SLC38A3, IL24, TLK2, DEPP1, TRIOBP, CD160, KIF3A, TREH, FZD10, POLG2, ZHX1, KLF8, VSIG4, PDAP1, CBX3, CHSY1, MMRN1,
CD93, ATF6, SIRT2, SCAP, DKK1, CCT5, DAAM1, WDTC1, MYT1L, SMG1, SWAP70, ARHGAP26, MAST2, SSPOP, CIC, DIP2A, PHLDB1, ATG4B, JMJD6, PLCB1, CAMTA1, ATMIN, SYNM, DOCK9, HAUS5,
PPP1R13B, PUM2, TNS2, SIRT5, RYBP, TARDBP, ANGPTL2, PHF3, TRAM1, SEC61G, TNFRSF13B, SUZ12, SRRM2, MAPK8IP2, ATP6V0A2, WBP2, LPAR3, RIGI, PATZ1, DAPK2, LY96, PPP1R15A, CADM1, BCL2L13, KIF4A,
HECTD1, PRKD2, MPC2, RWDD3, ADGRA2, ULK3, SNED1, CHD5, RAI14, PHF19, DGCR5, HSPB8, NUPR1, SNORD48, HBP1, PABPC1, NOX1, FOXP1, B3GAT1, EIF2AK1, SIGLEC9, IL17B, SERP1, HPLH1, RND1,
RBMS3, BHLHE22, ANGPTL3, UBE2S, RABGEF1, CDH19, TRIB2, HIPK2, CTNNA3, UHRF1, PSAT1, ERVW-1, TAX1BP3, DELEC1, IL20, ASAP1, F11R, STMN3, FOXP3, PI15, NDUFA13, NUSAP1, MZB1, GOLM1, SLC15A3,
SLC25A37, CHST15, ANGPT4, CRLF3, CSAD, AMOTL2, LCMT1, SIRT6, HDAC7, NLK, ERAP1, LRP1B, S1PR5, DUOX1, NANS, TREM2, TERF2IP, NLGN3, RIN2, ATAD2B, CCHCR1, EGLN1, PPP1R12C, FOCAD, TESC,
TUG1, PID1, EPN3, FEZF2, ANO1, MTPAP, APPL2, STEAP3, ADI1, ZNF654, DRAM1, SLC39A9, LAPTM4B, HJURP, TMEM176A, ASIC4, HIF1AN, NSUN5, WDR11, HHAT, TDP1, RIOK2, ACSS2, RCC2, GKN1,
PRMT8, DIABLO, EIF5A2, POLE4, MUC13, RAD18, DPYSL5, PNO1, DHX33, PMEPA1, AKR1B10, SLC17A7, AVEN, PLXDC1, SLURP1, SALL4, ZMIZ1, MCOLN1, GFOD3P, VANGL2, SCYL1, BIRC6, GPR158, SRGAP1, PCDH10,
MRTFA, TSHZ3, ANKRD36B, MARK4, SUGP1, POLD4, C6orf47, PTBP2, CXCL16, IL22RA1, IL21, LGR6, SAV1, NIF3L1, MIIP, BCAN, RNF123, ELMO2, TNN, ADGRL4, TINAGL1, IFIH1, ROBO3, TENT4B, ARHGEF28,
SOX17, NFKBIZ, CREB3L2, GINS3, NIBAN2, MRPL41, MARCKSL1, GATM, WNK2, DUSP26, GGCT, AHNAK, ATG9A, CARD14, TRIM48, MAPKAP1, MMP28, FA2H, BRCC3, FSD1, BHLHE41, NOX5, ULBP3, TCTN1, GALNT14,
DYNC2H1, VTCN1, RTL10, RIOX1, ZFHX4, SLTM, BAALC, L2HGDH, WLS, NAA25, PANK2, ORAI2, TRIM45, CPEB4, ULBP1, DNAJC5, PDCD1LG2, ZNF436, HM13, SLC38A1, VOPP1, ACTL8, NECTIN4, DEFB126, DIAPH3,
MAP1LC3B, NUAK2, VANGL1, MED25, EMC6, MXD3, DOHH, SOX7, FERMT3, CRISPLD2, TLCD3B, RIOK1, USP26, FSD1L, TMPRSS13, KAT8, PPP1R1B, USP48, MAF1, RHBDD1, HSDL2, ING5, PHF6, BRMS1L, AKT1S1,
HOPX, MAK16, SPZ1, ADGRE3, GLIS2, KDM2B, PCGF1, FOXD2-AS1, HAVCR2, AJUBA, SNHG7, ALG2, NKD1, DOCK7, LMLN, DUOXA1, PYGO2, PLXNA4, SLFN11, NLRP12, NEK9, SLC38A5, MARCHF9, IGSF8, FOXP2,
CYTOR, CMTM1, LINC00313, TRIM9, MIR155HG, CYGB, C1QTNF1, TSGA13, CTHRC1, BATF2, LRG1, THEM4, MRGPRX3, MRGPRX4, H4C16, ALKBH2, LGMNP1, NAA30, CMTM3, MSI2, CPT1C, PLK5, UHMK1, CIMAP3, NMS,
TMEM18, FBLN7, NEU4, IL31RA, SLCO6A1, EGFLAM, GPR151, TAAR1, TMEM71, UPRT, GATA5, PIWIL4, PRIMA1, IL34, DIRAS1, SIK1, PPP1R1C, CREBRF, FBXO16, MIR124-1HG, SLC7A13, PRUNE2, SLFN5, OXER1, RNF168,
ANO6, TXLNA, CRTC2, PDE12, CMYA5, PRSS55, FOLH1B, SKA1, HEPACAM, FOXK1, GPRC6A, SLC35F1, SEMA3D, EBF3, IGFBP7-AS1, MCOLN2, PTF1A, GK5, ANKS4B, NCR3, MRGPRX1, SBF2-AS1, LINC01579, LOC283731, NEK8,
LINC00663, STPG4, TUSC7, HOXA-AS2, TUSC1, CELIAC2, SNAI3, MGR3, HSR, STING1, FREM2, ZFP57, SEPTIN14, H3P44, SOX2-OT, NUP43, FOXD4L4, GSTK1, ASPG, LHFPL3, LINC-PINT, CEP85L, C12orf75, TIPE3, C1QTNF8,
LINC01446, SOHLH1, ERVFRD-1, MIRLET7D, MIRLET7E, MIRLET7G, MIR100, MIR122, MIR125B2, MIR130B, MIR15B, MIR181A2, MIR184, MIR191, MIR193A, MIR198, MIR19A, MIR200B, MIR200C, MIR206, MIR212, MIR214, MIR217, MIR22, MIR25,
MIR30C1, MIR30C2, MIR30E, MIR93, TNFSF12-TNFSF13, EIF2AK4, MIAT, AQP7P3, VN1R17P, GPR166P, MIR302B, MIR302D, MIR342, MIR373, MIR375, MIR376A1, MIR379, MIR381, MIR422A, CLEC18B, MIR449A, H4C15, MIR363, MIR431, MIR409,
MIR491, MIR520A, MIR520B, MIR518B, MIR519D, MIR517C, MIR500A, MIR504, MIR505, HAS2-AS1, LEF1-AS1, CRNDE, WIPF3, LINC02604, NORAD, SNHG20, H3P38, MIR542, SNORD76, MIR559, MIR562, MIR564, MIR577, MIR579, MIR582,
MIR589, MIR590, MIR595, MIR598, MIR603, MIR610, MIR613, MIR630, MIR641, MIR656, POTEF, NBAT1, SNHG9, LUZP6, MIR758, CDKN2B-AS1, MIMT1, MIR300, MIR877, MIR374B, MIR940, MIR708, MIR885, MIR297, AGAP2-AS1,
KIR2DS2, CD24, MIR1224, MIR1225, MIR513C, MIR1468, MIR1275, MIR1288, MIR1270, MIR1238, MIR1179, MIR1908, MIR3666, MIR3908, GAPLINC, LOC100505909, HOTAIRM1, TRG-AS1, LINC01132, ADAMTS9-AS2, RPL17-C18orf32, MIR4516, MIR4484, MIR4758, MIR4429,
PCAT1, HIF1A-AS1, HOXB-AS1, LINC-ROR, COMETT, SAMMSON, HMMR-AS1, UBE2R2-AS1, MIR6798, SIK1B, TPTEP2-CSNK1E, PERCC1, FOXD1-AS1, H3P30, H3P5
